# eponychium

Organism: Mus musculus
Source: Alliance of Genome Resources curated wild-type expression
Aspect: anatomical structure

Genes expressed here (1):
- Krt10 (keratin 10): (TS27, immunohistochemistry) PMID:33199643

Identifier: EMAPA:37507
Parent terms: part of limb epidermis
